# spinocerebellar ataxia 29

Organism: Drosophila melanogaster
Source: Alliance of Genome Resources disease annotations
Evidence codes: IEA electronic annotation

An autosomal dominant cerebellar ataxia that is characterized by progressive ataxia, intellectual disability, dysarthria and ophthalmoplegia, and has material basis in mutation in the ITPR1 gene.

Associated genes (1):
- Itpr (Inositol 1,4,5,-trisphosphate receptor): implicated via orthology, IEA based on ITPR1 (Hsa)

Identifier: DOID:0050978
Synonyms: ACV; aplasia of cerebellar vermis; CEREBELLAR ATAXIA, CONGENITAL NONPROGRESSIVE, AUTOSOMAL DOMINANT; cerebellar ataxia, early-onset, nonprogressive; cerebellar vermis aplasia; CNPCA
Parent terms: is a autosomal dominant cerebellar ataxia
